ZNF546 (zinc finger protein 546)
Homo sapiens, ChEA3 tissue library, lung

Content: genes co-expressed with the factor in samples of this tissue

Co-expressed genes (300):
TRIM72, LLNLF-187D8.1, ZNF268, PDE11A, TRIM41, ZNF333, TNFRSF13C, KIAA1210, BCDIN3D, PGBD4, RP5-994D16.11, PCDHB1, LRRC37A, CNR2, KCNJ3, ZNF527, PCNX2, RP11-113I24.1, RP11-93O17.2, DCUN1D3, SULT1A1, EFR3B, SYT14, ERCC4, AC000367.1,
RP11-334E6.2, KLHL30, KLLN, SLC60A2P1, ZNF100, ACVR2B, ARID3A, CNKSR2, TTC39C, PDGFA, FBXL17, HMGN1P14, ZNF570, SPATA17, PPM1N, TIMM50, MARVELD3, ACVR2A, U2AF1L4, MYOG, FAM234B, NR6A1, ZNF280B, GPR85, MOGAT3,
ZNF652, ZNF70, FADS3, SLC2A4, ENPP1, SDC3, SLC30A7, SLITRK5, FAM110B, RSKR, SUZ12P1, OSBPL6, SCUBE1, GPLD1, RNASEH2B, FGF8, GRIN2A, TIAL1, NOX4, MIA2, TOX4, PPARA, DNASE1, RBM22P2, RP11-43P5.1,
RSRC1, UBTFL9, CADPS, CYCSP35, PRCP, MTHFD2P1, ADH6, GPATCH2, PRLHR, DR1, DPP6, RPGRIP1, ZNF483, ZNF578, BTBD9, ANKS1B, ZNF26, WNT3, NTNG1, ZDHHC15, USP49, GRM3, INTS6, PAK3, PIAS2,
CHST5, SLC17A8, CACNA1A, SLC4A1, COL19A1, HSP90AB7P, KANK1, ZSWIM1, TRPM4, PAX5, AC073055.2, PLEKHA3, AL513523.1, AL513523.2, RP11-451G4.2, RAD51C, GPALPP1, ADNP, C10orf67, COMMD4, FGF18, WIPF3, AMER3, STXBP4, PIGX,
PTGIR, SRGAP1, PLD5, SHOX, GPR35, PCDH9, NLGN3, AP1M1, TRIM59, CCNC, EFCAB11, MYO9A, CTSLP2, RP11-473P24.2, RP11-503N18.5, RAD52, ZNF891, FAM184B, LRRC4C, RBFOX3, CRPPA, GCNT4, RP11-111M22.2, USF1, CACNG2,
ICA1L, RP11-354K4.1, KXD1, RBM23, CPEB1, ZNG1E, METTL16, FMR1, PARD6B, RP4-569D19.5, RALYL, NMD3, RP11-484L7.1, EMX2, ZNF426, TRIM45, LRRC19, DAW1, CELF4, SLC26A4, ZNHIT1, CT55, SLC3A1, NEUROD1, ZNF778,
AC091493.1, SSH1, SHROOM1, SPATA4, HAUS5, MARVELD2, KCNMB1, LPIN3, AHDC1, ZBTB20, GRIN2B, SLC25A45, MDGA2, BAP1, GDPGP1, OR5H1, GABBR2, PLCE1, THRB, ACSF3, FAM124A, PPIL6, SERAC1, SEPTIN14, XKR4,
ZNF320, TIPE1, FBXO48, PCDHGA10, DENND4A, RAD54L2, DAAM1, NHLRC2, NKX3-1, ABHD18, CEP41, ZNF506, MEMO1, TCEANC2, BAG4, RHD, PDZD7, VDAC1P8, MCOLN3, RP11-820K3.2, ZNF200, DPF3, AC073072.6, RPGRIP1L, CTD-2369P2.10,
OR4A4P, HNRNPA1P54, ZNF419, MRPS23, ASAP1, HNRNPA1P40, AC083899.1, SPATA31D5P, ARIH1, LTB4R, GPR83, SLC29A4, DCLRE1C, NOG, ME2, CACNA1E, NOCT, MYH7B, FGF12, CD47, SENP2, TMEM68, ZNF66, RP11-321E2.2, SLC36A2,
RP11-680E19.1, C1DP3, RAB2B, RRN3P3, KLF2P4, TWIST1, SLITRK1, THAP5, ANKRD13D, ATP6V0A2, SRCIN1, NPFFR1, NEK8, SLC25A48, KIN, TTC7B, CDKAL1, ATP1B2, PDYN, USP17L7, FEM1A, ZNF969P, MIR1915HG, BPNT1, SLC30A4,
MON1B, STK31, SEC63P2, RBMXL3, PDE6A, GTF2H5, ZNF7, TNRC6B, HOMER2, C3orf70, PCSK6, MORN3, PER2, PCDHGB6, KBTBD7, CDKL1, ABC7-42418200C9.1, TUBGCP4, TRIM38, NKAP, RNF150, DRD5P2, YIPF4, CNNM2, AGGF1P7
